Organism: Rattus norvegicus
Source: Reactome, Enrichment Map gene sets
Note: members projected from human orthologs

Genes (424):
AABR07001416.1, Abl1, Actb, Actg1, Actr2, Actr3, Adam11, Adam22, Adam23, Adgrg6, Aimp1, Aimp2, Akt1, Akt2, Akt3, Ank1, Ap2a1, Ap2a2, Ap2b1, Ap2m1, Ap2s1, Aph1a, Arhgap35, Arhgef11, Arhgef12,
Arhgef28, Arhgef7, Arpc1a, Arpc1b, Arpc2, Arpc3, Arpc4, Arpc5, Artn, Bnip2, Boc, Cacng2, Cacng3, Cacng4, Cacng8, Casp14, Cd72, Cdc42, Cdh15, Cdh2, Cdk2, Cdk4, Cdk5, Cdk5r1, Cdkn1a,
Cdon, Cdsn, Cebpa, Cela2a, Clta, Cltc, Col4a1, Col4a2, Col4a3, Col4a4, Col4a5, Crebbp, Crmp1, Csf1, Csnk2a1, Csnk2a2, Csnk2b, Ctnna2, Ctnnb1, Dab1, Dars1, Dcc, Dlg4, Dnm1, Dnm2,
Dnm3, Dok1, Dok2, Dok4, Dok5, Dok6, Dpysl2, Dpysl3, Dpysl4, Dpysl5, Dsc1, Dsc2, Dsc3, Dscam, Dscaml1, Dsg1, Dsg2, Dsg3, Dsg4, Dsp, Eef1e1, Efna1, Efna2, Efna3, Efna4,
Efna5, Efnb1, Efnb2, Efnb3, Egfr, Ep300, Epha1, Epha10, Epha2, Epha3, Epha4, Epha5, Epha6, Epha7, Ephb1, Ephb2, Ephb3, Ephb4, Ephb6, Eprs1, Erbb2, Evpl, Ezr, Farp2, Fes,
Fgfr1, Foxo1, Foxo3, Frs2, Fyn, Gab1, Gab2, Gap43, Gdnf, Gfra1, Gfra2, Gfra3, Gfra4, Git1, Grb10, Grb2, Grb7, Grin1, Grin2b, Gsk3b, Hdac1, Hdac3, Hint1, Hras, Hsp90aa1,
Hsp90ab1, Iars1, Irs2, Itga2b, Itga5, Itga9, Itgav, Itgb1, Itgb3, Itsn1, Jup, Kalrn, Kars1, Kazn, Kif4a, Kif4b, Kit, Kitlg, Klk12, Klk13, Klk14, Klk5, Klk8, Kras, Krt1,
Krt10, Krt12, Krt13, Krt14, Krt15, Krt17, Krt18, Krt19, Krt2, Krt20, Krt23, Krt24, Krt25, Krt26, Krt27, Krt28, Krt32, Krt33a, Krt33b, Krt35, Krt36, Krt39, Krt4, Krt40, Krt5,
Krt6a, Krt6c, Krt7, Krt71, Krt72, Krt73, Krt75, Krt76, Krt77, Krt78, Krt79, Krt8, Krt80, Krt81, Krt82, Krt83, Krt84, Krt85, Krt86, Krt87, Krt9, Krtap1-1, Krtap1-3, Krtap1-5l1, Krtap10-9,
Krtap11-1, Krtap13-1, Krtap16-5, Krtap2-4, Krtap24-1, Krtap29-1, Krtap3-1, Krtap3-3, Krtap31-1, Krtap31-2, Krtap5-8, Krtap6-5, Krtap8-1, Krtap9-5l, L1cam, Lars1, Lef1, Lgi1, Lgi2, Lgi3, Lgi4, Limk1, Lipk, Lipm, Lipn,
LOC100910814, LOC102551406, LOC102551497, LOC102553726, LOC120093742, LOC134481131, LOC680428, Lyn, Lypla2, Map2k1, Map2k2, Mapk1, Mapk11, Mapk12, Mapk14, Mapk3, Mapk7, Mark3, Mars1, Mef2a, Mef2b, Mef2c, Mef2d, Met, Mitf,
Mlph, Mmp2, Mmp9, Msn, Myf5, Myf6, Myl12a, Myo5a, Myo9b, Myod1, Myog, Myrip, Ncam1, Nck1, Nck2, Ncor2, Ncstn, Nfasc, Ngef, Nras, Nrp1, Nrtn, Ntn4, Numb, Pak1,
Pak2, Pak3, Pdlim7, Perp, Pik3ca, Pik3cb, Pik3cd, Pik3r1, Pik3r2, Pik3r3, Pip5k1c, Pkp1, Pkp2, Pkp3, Pkp4, Plcg1, Plxna1, Plxna2, Plxna3, Plxna4, Plxnb1, Plxnb3, Plxnc1, Plxnd1, Pparg,
Ppl, Prkaca, Prkacb, Prkca, Prkcq, Psen1, Psen2, Psenen, Pspn, Ptk2, Ptpn11, Ptpra, Ptprc, Qars1, Rab27a, Rac1, Ranbp9, Rap1gap, Rara, Rars1, Rasa1, Rdx, Reln, Ret, Rhoa,
Rhob, Rnd1, Rock1, Rock2, Rps6ka1, Rps6ka5, Rptn, Rras, Rxra, Sdc2, Sdcbp, Sema3a, Sema3e, Sema4a, Sema4d, Sema5a, Sema6d, Sema7a, Sh3gl2, Sh3kbp1, Shank3, Shc1, Shc3, Sin3a, Sirt1,
Smad2, Smad3, Smad4, Sos1, Sox10, Spag9, Spink5, Spink6, Sprr3, Spta1, Sptan1, Sptb, Sptbn1, Sptbn2, Sptbn4, Sptbn5, Src, St8sia2, St8sia4, Stfa2l3, Stx1a, Stx1b, Sumo1, Sytl2, Tbx3,
Tcf12, Tcf3, Tcf4, Tcf7, Tcf7l1, Tcf7l2, Tfap2a, Tfap2b, Tfap2c, Tgm1, Tiam1, Tln1, Tnfsf11, Trem2, Trio, Tyrobp, Ube2i, Unc5a, Vav2, Vav3, Vldlr, Wnt3a, Xpo1, Yes1

Pathway: Developmental Biology
Identifier: R-RNO-1266738.1
